Organism: Homo sapiens
Source: miEAA, NPInter mature

microRNAs (6):
- hsa-miR-338-3p
- hsa-miR-452-3p
- hsa-miR-4676-3p
- hsa-miR-7-2-3p
- hsa-miR-892c-3p
- hsa-miR-9-5p

microRNA set: NONHSAG043248
